Organism: Homo sapiens
Source: ChEA3 tissue library, pancreas
Content: genes co-expressed with the factor in samples of this tissue

Co-expressed genes (300):
ZFPM1, CDK11B, GAK, SIGIRR, ARHGEF16, ZBTB7B, CDK11A, RABEP2, AKR7L, ZNF205, PLEKHA5, KMT2B, WASH3P, CC2D1A, RP11-231C14.4, ASPSCR1, SULT1A3, RPL7P14, RAB40C, LLGL2, CIAO3, CRACR2B, INTS11, ZNF513, SFSWAP,
WASH7P, RAD17P1, CROCCP2, USP36, FO538757.1, SLC66A1, ZNF444, UBALD1, RP11-635N19.2, ARHGAP8, ZNF692, NEIL1, CNKSR1, GOLGA8A, CHTF18, LZTS2, SACK1E, ANKS3, PICK1, FAM193A, RP11-616K22.1, LRRC45, GGA1, RABL6, GCC2,
SPDYE4, EPS8L3, CCDC24, ATP6V1G1P4, CLASRP, PRR5, BRD4, RBBP8NL, SIRT7, ADAP1, BICRA, ZNF710, SLC22A23, YJU2B, WASHC1, RPUSD1, LRRFIP1P1, SYNE2, TRPM5, ASB6, UBE2FP2, ADAT3, FAAP100, RFX1, TCF25,
SGSM3, MNT, NPIPB11, RTKN, GOLGB1, INO80B, ANKRD11, BAIAP2L2, SPPL2B, MGRN1, NAA60, EHMT1, ZMYND15, CXXC1, ZNF316, TMC5, REXO1, WASH6P, SELENOO, PLEKHN1, E4F1, BICDL2, ZBTB17, LUC7L, MAP2K7,
CROCC, PPP1R12C, ZBTB48, PGAP6, PRKRIP1, DUS1L, ZACN, RP11-737O24.3, PIGQ, RPSAP16, ARID4B, MROH1, TMC4, SPACA4, ARHGEF10L, DGAT1, MUC6, ZNF775, ELMO3, CCDC78, AHDC1, CEP131, MUC5B, PDCL3P5, SPIRE2,
ATAD3B, C1orf159, AC003989.3, CDC42BPG, DOT1L, PACS2, PNKP, PERM1, DGKQ, ZNF579, DECR2, ADCK5, BOD1L1, MIB2, CSNK1G2, MARK2, PIGHP1, RNASET2, TMCO4, BRF1, CCDC57, LRSAM1, CCDC9, ANKRD26, ANKMY1,
SPRN, PCSK7, DDX51, ENTPD2, TBC1D17, CEP290, AC093826.1, ZFC3H1, CHKB, INO80E, MUTYH, ZGPAT, CAPN15, SZT2, RP11-1212A22.4, TRAPPC12, NPIPB3, TSEN54, PROSER3, ZNF213, PIDD1, IGHMBP2, SCX, FCSK, MST1P2,
TRAPPC14, SURF6, PTMAP1, AC090286.2, RP5-1041C10.3, ESRP2, RNPEPL1, AGAP5, MIR1199, ABHD11, GALE, FBLIM1, PHRF1, KIFC2, ABCC10, SH2B1, DHX34, BRAT1, SLX1A, CYP2D7, GATD1, ZNF653, HGS, MLPH, ERN2,
HID1, NKTR, PA2G4P4, SLC25A29, SPDYE10, WASH2P, RNPC3, CABIN1, AP000347.2, TESK1, MTATP6P1, ACAP3, CFAP44, GOLGA8B, AP2A2, AXIN1, KMT5C, DNASE1, ZFTRAF1, SAFB2, RP11-496D1.2, STK11, NPIPA7, CTA-963H5.5, SMARCA4,
AP000347.4, FSCN2, NELFA, AC009977.1, ONECUT3, SRC, MZF1, CAPN10, PHKG2, AL691477.1, POLM, WFDC11, NOXA1, NFKB2, RAB11FIP3, D2HGDH, AC017028.1, ZNF517, ZBTB7C, TRABD, APBA3, SPSB3, FNBP4, CEP170B, HSF4,
IRF7, PRP4K, PIP5K1C, AGAP6, HDHD3, FHIP2B, GRAMD1A, ZBTB7A, IDUA, ANKRD36B, DOCK6, ZNF707, AGAP3, CHMP4BP1, MED25, CDCA4P4, FOSL1P1, FBRS, AKAP9, TRMT1, HNF1A, ZNF500, PNPLA2, STAG3L3, CTD-2583A14.11,
AC023283.1, CDK10, CBLC, DRC4, ZNF768, PNISR, KCNE3, MBD3, DENND4B, KRTAP5-1, RP11-526A4.1, MXD4, ABHD17A, TRIM11, SLC29A2, ULK3, FBRSL1, PRR12, BCL3, GTF2IRD1, UCKL1, COG7, CPSF1, ZMIZ2, MYH7B

Transcription factor: CASZ1 (castor zinc finger 1)
